microRNA set: Enterovirus infections
Species: Homo sapiens
Database: miEAA, MNDR precursor

microRNAs (1):
hsa-mir-146a
